Gene set: PMC5838208-12539 2018 285 MOESM1 ESM.xlsx-TSS regions-Down Methylated TSS Regions
Species: Homo sapiens
Database: Enrichr library Rummagene signatures
Study: PMC5838208
Set type: gene sets mined from supplementary tables of open-access papers
Resource: https://rummagene.com/

Labelled down (80):
ANGPT4, ANKRD22, C1QC, C5AR1, CALHM1, CCL18, CCL22, CCL3, CCL3L1, CCL3L3, CCL4, CCL4L1, CCL4L2, CCR7, CD19, CD68, CEACAM21, CFD, CHI3L1, CHRNA6, CLIC3, CRB2, CSTA, CXCR3, ESPNL,
FUT7, FXYD2, GPR151, GPR62, GPR65, HP, HPR, HSD17B6, IFI44, IL10, IMPG1, ITGAE, ITGAX, KRT17, LILRA1, LILRA2, LILRA3, LILRA4, LILRA6, LILRB1, LILRB2, LILRB5, LIPN, MPO, NKG7,
OR11H6, OR2T29, OR2T4, OR2T5, OR51B6, OR5L1, OR5L2, OR5T3, PRDM11, PRF1, PRTN3, REG3A, REG3G, S100A8, SCIMP, SLAMF6, SLC9A9, SLPI, TLR9, TMEM202, TREM1, TRIM69, TRPM2, TYR, UCN2,
ZNG1A, ZNG1B, ZNG1C, ZNG1E, ZNG1F
